GO term: regulation of triglyceride biosynthetic process
Species: Mus musculus
Database: Gene Ontology annotations
Description: Any process that modulates the rate, frequency, or extent of triglyceride biosynthesis. Triglyceride biosynthesis is the collection of chemical reactions and pathways resulting in the formation of triglyceride, any triester of glycerol.
Identifier: GO:0010866
Synonyms: regulation of triacylglycerol biosynthetic process
Parent terms: is a regulation of lipid biosynthetic process; is a regulation of triglyceride metabolic process
Regulates: regulates triglyceride biosynthetic process
Child terms with annotated genes: positive regulation of triglyceride biosynthetic process (19); negative regulation of triglyceride biosynthetic process (4)
Aspect: biological process
Evidence codes: IEA electronic annotation; IMP mutant phenotype; ISO sequence orthology; ISS sequence or structural similarity

Genes annotated directly (2):
- C3 (complement component 3): involved in, ISS; IEA; ISO
- Thrsp (thyroid hormone responsive): involved in, IMP PMID:15890771

Further genes annotated to more specific terms (23):
Nr1h2, Gpam, Dgat1, Scarb1, Mfsd2a, Kat5, Nr1h3, Srebf1, Ldlr, Sirt1, Dgat2, Tmx1, Sik1, Cnep1r1, Slc27a1, Gpld1, Acsl5, Apoc3, Nr1h4, Plin5, Rgn, Ctdnep1, Tcf7l2
